Organism: Macaca mulatta
Source: Gene Ontology annotations
Aspect: biological process
Evidence codes: IEA electronic annotation

Genes annotated directly: involved in, IEA (4):
OSR1, PKD2, SIX1, SIX4

Further genes annotated to more specific terms (4):
- BMP7 (bone morphogenetic protein 7)
- SHH (sonic hedgehog signaling molecule)
- STAT1 (signal transducer and activator of transcription 1)
- TCF21 (transcription factor 21)

GO term: metanephric mesenchyme development
The biological process whose specific outcome is the progression of a metanephric mesenchyme from an initial condition to its mature state. This process begins with the formation of metanephric mesenchyme and ends with the mature structure. Metanephric mesenchyme is the tissue made up of loosely connected mesenchymal cells in the metanephros.
Identifier: GO:0072075
Parent terms: is a kidney mesenchyme development; part of metanephros development
Child terms with annotated genes: metanephric mesenchyme morphogenesis (2); metanephric mesenchymal cell proliferation involved in metanephros development (3); metanephric mesenchymal cell differentiation (3); metanephric cap development (1)
